2410002F23Rik
Mus musculus, miEAA, NPInter mature

microRNAs (12):
- mmu-miR-1983
- mmu-miR-294-3p
- mmu-miR-302b-3p
- mmu-miR-412-3p
- mmu-miR-302d-3p
- mmu-miR-155-5p
- mmu-miR-6240
- mmu-miR-295-3p
- mmu-miR-302a-3p
- mmu-miR-291a-3p
- mmu-miR-466g
- mmu-miR-467b-3p
